Organism: Homo sapiens
Source: Enrichr library lncHUB lncRNA Co-Expression
Set type: genes whose expression correlates most with the named gene across public RNA-seq samples
Resource: https://amp.pharm.mssm.edu/lnchub/

Genes (100):
- APMAP (adipocyte plasma membrane associated protein)
- HSDL1 (hydroxysteroid dehydrogenase like 1)
- GOLGA8S (golgin A8 family member S)
- DNAJC28 (DnaJ heat shock protein family (Hsp40) member C28)
- MT1F (metallothionein 1F)
- ELMO1 (engulfment and cell motility 1)
- TSHR (thyroid stimulating hormone receptor)
- IFTAP (intraflagellar transport associated protein)
- LIPG (lipase G, endothelial type)
- GRIN2C (glutamate ionotropic receptor NMDA type subunit 2C)
- BMP8A (bone morphogenetic protein 8a)
- TRMT9B (tRNA methyltransferase 9B (putative))
- CPQ (carboxypeptidase Q)
- KHDRBS2 (KH RNA binding domain containing, signal transduction associated 2)
- ZNF804B (zinc finger protein 804B)
- SYTL3 (synaptotagmin like 3)
- MPPED2 (metallophosphoesterase domain containing 2)
- TPMT (thiopurine S-methyltransferase)
- SELENOV (selenoprotein V)
- DIO1 (iodothyronine deiodinase 1)
- PAX8 (paired box 8)
- SORBS2 (sorbin and SH3 domain containing 2)
- BORCS7-ASMT (BORCS7-ASMT readthrough (NMD candidate))
- LRRC2 (leucine rich repeat containing 2)
- AFAP1L2 (actin filament associated protein 1 like 2)
- C22orf39 (chromosome 22 open reading frame 39)
- TMT1A (thiol methyltransferase 1A)
- INPP5J (inositol polyphosphate-5-phosphatase J)
- RIOX2 (ribosomal oxygenase 2)
- ADIG (adipogenin)
- IYD (iodotyrosine deiodinase)
- RCBTB1 (RCC1 and BTB domain containing protein 1)
- POR (cytochrome p450 oxidoreductase)
- ZNF680 (zinc finger protein 680)
- CNNM2 (cyclin and CBS domain divalent metal cation transport mediator 2)
- SLC25A29 (solute carrier family 25 member 29)
- TMEM233 (transmembrane protein 233)
- EPM2AIP1 (EPM2A interacting protein 1)
- ARMCX2 (armadillo repeat containing X-linked 2)
- HIRA (histone cell cycle regulator)
- LRP8 (LDL receptor related protein 8)
- PDE8B (phosphodiesterase 8B)
- FDX1 (ferredoxin 1)
- EXOC6 (exocyst complex component 6)
- BMP7 (bone morphogenetic protein 7)
- TBX22 (T-box transcription factor 22)
- CERT1 (ceramide transporter 1)
- TPO (thyroid peroxidase)
- PTPN4 (protein tyrosine phosphatase non-receptor type 4)
- SDC2 (syndecan 2)
- DMRT3 (doublesex and mab-3 related transcription factor 3)
- DRC11 (dynein regulatory complex subunit 11)
- TRIM58 (tripartite motif containing 58)
- TG (thyroglobulin)
- FAM167A (family with sequence similarity 167 member A)
- NALF2 (NALCN channel auxiliary factor 2)
- FOXE1 (forkhead box E1)
- OR2W3 (olfactory receptor family 2 subfamily W member 3)
- HSP90B1 (heat shock protein 90 beta family member 1)
- CYRIA (CYFIP related Rac1 interactor A)
- AKT2 (AKT serine/threonine kinase 2)
- MTCH1 (mitochondrial carrier 1)
- CREB3L2 (cAMP responsive element binding protein 3 like 2)
- RSPH6A (radial spoke head 6 homolog A)
- SLC26A7 (solute carrier family 26 member 7)
- C16orf89 (chromosome 16 open reading frame 89)
- GAL3ST3 (galactose-3-O-sulfotransferase 3)
- ZMAT4 (zinc finger matrin-type 4)
- BORCS7 (BLOC-1 related complex subunit 7)
- EIF2B2 (eukaryotic translation initiation factor 2B subunit beta)
- EIPR1 (EARP complex and GARP complex interacting protein 1)
- C16orf46 (chromosome 16 open reading frame 46)
- OTOS (otospiralin)
- ZBED3 (zinc finger BED-type containing 3)
- TMEM50B (transmembrane protein 50B)
- ID4 (inhibitor of DNA binding 4)
- HHEX (hematopoietically expressed homeobox)
- SLC26A4 (solute carrier family 26 member 4)
- PLPP3 (phospholipid phosphatase 3)
- ALDH9A1 (aldehyde dehydrogenase 9 family member A1)
- RGS8 (regulator of G protein signaling 8)
- DEPTOR (DEP domain containing MTOR interacting protein)
- IPCEF1 (interaction protein for cytohesin exchange factors 1)
- CRYBG3 (crystallin beta-gamma domain containing 3)
- RAP1GAP (RAP1 GTPase activating protein)
- PEBP1 (phosphatidylethanolamine binding protein 1)
- PKHD1L1 (PKHD1 like 1)
- DIO2 (iodothyronine deiodinase 2)
- SNTA1 (syntrophin alpha 1)
- MATN2 (matrilin 2)
- KCNAB1 (potassium voltage-gated channel subfamily A regulatory beta subunit 1)
- PRMT9 (protein arginine methyltransferase 9)
- ST6GAL2 (ST6 beta-galactoside alpha-2,6-sialyltransferase 2)
- UST (uronyl 2-sulfotransferase)
- WSCD2 (WSC domain sialate O sulfotransferase 2)
- LPCAT2 (lysophosphatidylcholine acyltransferase 2)
- SCUBE3 (signal peptide, CUB domain and EGF like domain containing 3)
- PRTG (protogenin)
- ZMYND11 (zinc finger MYND-type containing 11)
- TXNL1 (thioredoxin like 1)

Gene set: EIPR1-IT1
